Organism: Homo sapiens
Source: Enrichr library GeDiPNet 2023
Set type: genes associated with a disease
Resource: http://gedipnet.bicnirrh.res.in/

Genes (18):
ABCG5, MDGA1, ABCG8, MICA, PCSK9, ZNF618, SETBP1, ITPKC, KCNN2, FHAD1, PTPN11, FHAD1-AS1, GJA1, LDLRAP1, LDLR, MESP2, APOB, NEBL

Gene list: Coronary Aneurysm
